MP_ABNORMAL_PANCREATIC_ISLET_NUMBER
Mus musculus, MSigDB 2026.2.Mm, Mammalian Phenotype Ontology

anomaly in the number of the clusters of hormone-producing cells that are scattered throughout the pancreas

Exact source: MP:0009166

Members (29):
- Hnf1b (HNF1 homeobox B)
- Manf (mesencephalic astrocyte-derived neurotrophic factor)
- Pdx1 (pancreatic and duodenal homeobox 1)
- Neurod1 (neurogenic differentiation 1)
- Sec23b (SEC23 homolog B, COPII coat complex component)
- Pax2 (paired box 2)
- E2f1 (E2F transcription factor 1)
- Pitpna (phosphatidylinositol transfer protein, alpha)
- Brd2 (bromodomain containing 2)
- Ncoa5 (nuclear receptor coactivator 5)
- Cys1 (cystin 1)
- Pbx1 (pre B cell leukemia homeobox 1)
- Tlr3 (toll-like receptor 3)
- Icos (inducible T cell co-stimulator)
- Pkd1 (polycystin 1, transient receptor potential channel interacting)
- Gt(ROSA)26Sor (gene trap ROSA 26, Philippe Soriano)
- Neurog3 (neurogenin 3)
- Akt2 (Akt serine/threonine kinase 2)
- Gdf11 (growth differentiation factor 11)
- Cpe (carboxypeptidase E)
- Lep (leptin)
- Cacna1d (calcium channel, voltage-dependent, L type, alpha 1D subunit)
- Afmid (arylformamidase)
- Bmal1 (basic helix-loop-helix ARNT like 1)
- Sertad1 (SERTA domain containing 1)
- Ctf1 (cardiotrophin 1)
- Bad (BCL2-associated agonist of cell death)
- Tk1 (thymidine kinase 1)
- Gcg (glucagon)
